Organism: Homo sapiens
Source: Enrichr library Jensen DISEASES Curated 2025
Set type: genes associated with a disease
Resource: http://diseases.jensenlab.org/

Genes (22):
ACOX1, AMACR, CAT, HSD17B4, MVK, PEX1, PEX10, PEX11B, PEX12, PEX13, PEX14, PEX16, PEX19, PEX2, PEX26, PEX3, PEX5, PEX6, PEX7, PHYH, SAA1, SAA2

Gene set: PEROXISOMAL DISEASE
